Organism: Escherichia coli K-12
Source: Gene Ontology annotations
Aspect: biological process
Evidence codes: EXP inferred from experiment; IBA biological aspect of ancestor; IEA electronic annotation; IEP expression pattern; IMP mutant phenotype

Genes annotated directly (7):
- cca (fused CCA tRNA nucleotidyltransferase/phosphohydrolase): involved in, IEA
- pcnB (poly(A) polymerase I): involved in, IEP PMID:35652235; IEA
- rbn (ribonuclease BN): involved in, IEA
- rnd (RNase D): acts upstream of or within, EXP PMID:7509797 | involved in, IBA; IEA
- rnpA (RNase P protein component): involved in, IBA
- rnt (ribonuclease T): involved in, IMP PMID:19906695; EXP PMID:8422961
- rph (truncated RNase PH): acts upstream of or within, EXP PMID:1644789; EXP PMID:8422961

GO term: tRNA 3'-end processing
The process in which the 3' end of a pre-tRNA molecule is converted to that of a mature tRNA.
Identifier: GO:0042780
Synonyms: tRNA 3' processing
Parent terms: is a tRNA processing; is a RNA 3'-end processing
Child terms with annotated genes: tRNA 3'-terminal CCA addition (1)
